# hsa-miR-3189-3p

Organism: Homo sapiens
Source: Harmonizome dataset TargetScan Predicted Nonconserved microRNA Targets
Set type: microRNA
Association: target gene-microRNA associations predicted using nonconserved miRNA seed sequences
Measurement: association by computational motif search

Genes (451):
ST6GAL1, GPR84, RAD18, KCTD7, NUMB, PEX5L, SPAG8, GAD1, LYN, ZBTB26, ADGRF5, ITLN1, HDAC3, RBMXL3, ZNF445, CMKLR1, KPNA1, RBMXL1, NPY1R, MRPL21, IL1RAP, BBS7, EMC10, GPR158, PAAF1,
ALS2, VEZF1, THAP2, STEAP1B, FGF20, PCNT, PCDHB10, FKBP2, RBMX, POLR3E, SHROOM2, PIGL, CDRT15P3, LINC03124, HNRNPDL, XAF1, PILRB, ANKRD6, TRIM25, KRT23, CRP, CLCN4, CD74, SIX4, ARHGEF25,
FBXO8, FLI1, HABP2, RASSF10, ITPRID1, SLC5A5, RBP1, IQCK, EFTUD2, SF3B2, OSCAR, COX5A, PDAP1, FGA, SUOX, BASP1, PLD1, DMD, MS4A15, ARMC5, HSPA5, DDX19A, SLC39A1, SNTB2, MPIG6B,
AGMO, DHODH, ANXA8L1, PPM1F, IGFN1, ANXA8, SRXN1, MIS12, F5, CYP27B1, WIZ, PKP4, MXI1, JADE1, FGF23, TMTC1, SELPLG, PGAM5, ADRB3, ZNF436, COQ4, HMGCLL1, CASC3, GPR15LG, NKX3-1,
HIRIP3, SPMIP5, MEPCE, ARPC1A, ITIH6, PLPP7, PLEKHA5, ZMAT1, MAP3K6, TAFA4, ADRA1A, GPR173, TLCD3A, SEL1L, OVOL2, MAPK13, SH2D3C, OCA2, NCF2, RSAD2, PARP12, DDX19B, FAM174C, PAX8, PAK6-AS1,
HEYL, FAM234A, MYO1C, SSRP1, HEXIM2, RBAK-RBAKDN, RIPPLY1, TOLLIP, CPEB1, NHERF4, LMO2, OGG1, MAPK8IP1, SIM2, ZNF646, MOB2, ACP2, DAB2IP, OLA1, TAF4B, KCNAB2, SACK1E, SPEN, CMTM7, NECTIN2,
CCDC78, PRDX6, PLD2, ZNF777, PAX7, ASPRV1, PRR34, TXNIP, SERPIND1, PXT1, SYN3, RAD21, PAQR8, CNTN3, ALKBH1, STK26, DAPK2, PLSCR3, FRAT2, MRAS, IL2RA, MRPL49, MED14, ZNF417, OPTC,
EML6, NR1I2, UCP3, SEPSECS, SYK, HHAT, CUEDC2, ITIH5, RAB11FIP4, EMC4, GPAA1, MTUS1, GNB1L, EPHA10, TMEM88, NUTM2A, GOLT1A, LCN1, RNF150, HINT1, CD300LG, GBP3, PRCC, CACNA2D4, TMEM97,
GSTK1, MEN1, CDA, FEV, SERTAD4, DOK4, GIPC1, NIPA2, PTPRQ, NCCRP1, CYB5R3, DUSP22, ALPI, COX19, CCDC142, IFIT2, ZBTB47, PCYOX1L, DRC8, ANKS1B, SHROOM3, HINFP, TMEM151B, WDR59, VCPKMT,
NIPAL4, CHMP1A, PDCD7, COG5, AMDHD1, TMX2, TACO1, MGAT3, TMPRSS13, KIF17, CLDN15, CRNKL1, NEUROD2, PDIA3, SMG6, FUS, CD226, MAPK6, HIP1R, OLIG1, TUBGCP4, JAM3, EML4, PARP1, TK2,
SMPD1, RTL8A, HS1BP3, PPP3CA, ITGA7, NPNT, TRIM58, CHGB, EGFLAM, RAB11FIP1, CD248, SCG3, TPP1, DPH3, TAFA1, POFUT1, SACM1L, REEP2, EVC, MATK, BNIP2, GLE1, MAB21L2, CNOT4, ARHGAP17,
USP43, DUOX1, PPP6R3, TMEM138, GRK1, STAG1, ST6GALNAC6, CCNE2, ATP8B4, CACYBP, CYRIA, BEND3, RFX3, FKBP5, WAS, SNAP47, JMJD4, KCNK5, FAM110B, XPNPEP3, SYVN1, TOP3A, AIPL1, ZNF277, FLYWCH1,
ILF3, PPARD, FOXL2NB, LRRTM4, SOX8, MID1IP1, TOM1, SPEG, FBXO46, PGGT1B, ELOVL6, CCDC43, KLK9, TMLHE, PI4KB, AXIN1, SMAD9, TOR1AIP1, PSMD2, CFAP410, YTHDF2, IRF1, RFTN1, PELI3, GFER,
LRP6, ARSB, PFKFB4, NKX2-3, CEP164, SOD2, RIC3, ERVMER34-1, FANCF, LINC01565, GCA, UFL1, OAS2, LTBP2, NDOR1, ZNF540, AFTPH, CALN1, MICAL2, NASP, DNASE1L1, NEK5, MTPN, DGKQ, PSD4,
VPS52, DISC1, SLC71A2, PWWP2A, CIB2, SMAD3, TM7SF3, HGH1, C16orf54, NALCN, KCNA5, BTAF1, VDR, BAZ1B, MPEG1, NPAS2, ADAP2, IL27RA, SLCO2A1, EPPIN, PTPRR, RAB6C, PTPN3, MATN1, GTF2IRD2B,
FECH, SRP72, CASTOR3P, KCNA7, MCTP2, NR5A1, CFAP91, RNF2, SPAG11B, ITGB7, EGR2, VGLL2, RAB6D, LCA5, PTPRS, SLC39A13, VEPH1, SLC1A2, HLA-DPA1, GTF2IRD2, ABCD2, EXT2, TNNC1, ATP4A, TMEM106C,
GLO1, N4BP2L2, ALS2CL, NFATC4, ZNF707, LEPROT, DACT1, DLC1, WDR20, AOPEP, BIVM, SNIP1, NOL6, RTF1, SYTL2, UST, CDKN1C, PIN4, NOP56, HERPUD1, CDC25A, SMO, ZNF792, FAM131B, HLA-DQB2,
RBM18, PAICS, CD164, TRPC1, RIMBP2, DSTYK, UBN1, ENSA, ZNF282, GDE1, SPTBN2, NDUFA11, AGBL4, TGM3, PXDN, TSKU, EHF, SGMS2, VIPR1, CNDP2, AGFG2, STAT5A, VMA21, FPGT, PHF3,
NAP1L2

Link: http://www.targetscan.org/cgi-bin/targetscan/vert_70/targetscan.cgi?mirg=hsa-miR-3189-3p
